Gasterosteus aculeatus aculeatus: curated Gene Ontology annotations
Source: UniProt-GOA
Evidence codes: ISS sequence or structural similarity

apical plasma membrane (cellular component, GO:0016324)
- G3QBT4 (H(+)-transporting two-sector ATPase): located in, ISS
- G3QBT3 (H(+)-transporting two-sector ATPase): located in, ISS
- G3NFY8 (H(+)-transporting two-sector ATPase): located in, ISS

cell body (cellular component, GO:0044297)
- G3P862 (Uncharacterized protein): located in, ISS (part of mesenchymal stem cell)
- G3NS10 (Uncharacterized protein): located in, ISS (part of mesenchymal stem cell)

cytoplasm (cellular component, GO:0005737)
- G3P862: located in, ISS (part of mesenchymal stem cell)
- G3NS10: located in, ISS (part of mesenchymal stem cell)
- G3PB57 (LIM zinc-binding domain-containing protein): located in, ISS
- G3PCW9 (GTPase KRas): located in, ISS
- G3PJV6 (Histidine kinase/HSP90-like ATPase domain-containing protein): located in, ISS (part of liver)
- G3P1A2 (Eukaryotic translation initiation factor 2 subunit 1): located in, ISS

cytoskeleton (cellular component, GO:0005856)
- G3NYK9 (Beta-actin): located in, ISS
- G3PWC8 (Uncharacterized protein): located in, ISS
- G3NYK5 (Beta-actin): located in, ISS

dense body (cellular component, GO:0097433)
- G3NYK9: located in, ISS
- G3PWC8: located in, ISS
- G3NYK5: located in, ISS

extracellular region (cellular component, GO:0005576)
- G3PLB2 (Histone H2A): located in, ISS

filopodium (cellular component, GO:0030175)
- G3P862: located in, ISS (part of mesenchymal stem cell)
- G3NS10: located in, ISS (part of mesenchymal stem cell)

focal adhesion (cellular component, GO:0005925)
- G3NYK9: located in, ISS
- G3PWC8: located in, ISS
- G3NYK5: located in, ISS

lamellipodium (cellular component, GO:0030027)
- G3P862: located in, ISS (part of mesenchymal stem cell)
- G3NS10: located in, ISS (part of mesenchymal stem cell)

membrane (cellular component, GO:0016020)
- G3PC56 (Guanine nucleotide-binding protein subunit alpha): located in, ISS (part of retina; part of pineal body)

nucleus (cellular component, GO:0005634)
- G3PJV6: located in, ISS (part of liver)

photoreceptor outer segment (cellular component, GO:0001750)
- G3PC56: located in, ISS (part of retina)

plasma membrane (cellular component, GO:0005886)
- G3NYK9: located in, ISS
- G3PWC8: located in, ISS
- G3PCW9: located in, ISS
- G3NYK5: located in, ISS

calcium ion binding (molecular function, GO:0005509)
- G3PQU8 (Troponin C, slow skeletal and cardiac muscles): enables, ISS
- G3PHV3 (Troponin C, slow skeletal and cardiac muscles): enables, ISS

hyaluronan synthase activity (molecular function, GO:0050501)
- G3NPY8 (Hyaluronan synthase 2): enables, ISS

membrane destabilizing activity (molecular function, GO:0140912)
- G3PLB2: enables, ISS

peptide binding (molecular function, GO:0042277)
- G3PB57: enables, ISS

superoxide-generating NAD(P)H oxidase activity (molecular function, GO:0016175)
- G3PSC4 (NADPH oxidase 2): enables, ISS

transcription corepressor activity (molecular function, GO:0003714)
- G3Q4J1 (Histone deacetylase): enables, ISS

zinc ion binding (molecular function, GO:0008270)
- G3PB57: enables, ISS

G protein-coupled acetylcholine receptor signaling pathway (biological process, GO:0007213)
- G3PC56: involved in, ISS (occurs in pinealocyte)

cellular response to UV-B (biological process, GO:0071493)
- G3PB57: involved in, ISS

cellular response to antibiotic (biological process, GO:0071236)
- G3PB57: involved in, ISS

defense response to Gram-positive bacterium (biological process, GO:0050830)
- G3PLB2: involved in, ISS

entrainment of circadian clock (biological process, GO:0009649)
- G3PC56: involved in, ISS (occurs in pinealocyte)

hyaluronan biosynthetic process (biological process, GO:0030213)
- G3NPY8: involved in, ISS

innate immune response (biological process, GO:0045087)
- G3PLB2: involved in, ISS

intrinsic apoptotic signaling pathway in response to DNA damage (biological process, GO:0008630)
- G3PB57: involved in, ISS

mRNA stabilization (biological process, GO:0048255)
- G3N8Q1 (Glucagon / GIP / secretin / VIP family domain-containing protein): involved in, ISS

mesenchyme migration (biological process, GO:0090131)
- G3P862: involved in, ISS
- G3NS10: involved in, ISS

phototransduction, visible light (biological process, GO:0007603)
- G3PC56: involved in, ISS (occurs in pinealocyte)

positive regulation of gene expression (biological process, GO:0010628)
- G3P862: involved in, ISS (has input UniProtKB:E1C3A6)
- G3NS10: involved in, ISS (has input UniProtKB:E1C3A6)

positive regulation of urine volume (biological process, GO:0035810)
- G3NPY8: involved in, ISS

prolactin secretion (biological process, GO:0070459)
- G3N8Q1: involved in, ISS

renal water absorption (biological process, GO:0070295)
- G3NPY8: involved in, ISS

response to estrogen (biological process, GO:0043627)
- G3PJV6: involved in, ISS (occurs in liver)

response to zinc ion (biological process, GO:0010043)
- G3PB57: involved in, ISS

skeletal muscle satellite cell migration (biological process, GO:1902766)
- G3NQ93 (Ras homolog family member C): involved in, ISS
- G3NHF9 (Ras homolog family member C): involved in, ISS
- G3N8D5 (Ras homolog family member A): involved in, ISS
- G3NHG5 (Ras homolog family member C): involved in, ISS
- G3P6B8 (Uncharacterized protein): involved in, ISS

wound healing, spreading of cells (biological process, GO:0044319)
- G3NQ93: involved in, ISS
- G3NHF9: involved in, ISS
- G3N8D5: involved in, ISS
- G3NHG5: involved in, ISS
- G3P6B8: involved in, ISS
